# argininosuccinate synthase activity (GO:0004055)

Organism: Mus musculus
Source: miEAA, GO Annotations indirect mature

microRNAs (4):
mmu-miR-127-5p, mmu-miR-22-3p, mmu-miR-411-3p, mmu-miR-470-5p
